microRNA: hsa-miR-137-3p
Species: Homo sapiens
Database: DIANA-TarBase v9

Targets supported by HITS-CLIP (240):
PCDHGB2, CILK1, DAAM1, ATP1A3, PLEKHA3, STRBP, RSBN1, GLRB, PCDHGB7, HECTD1, PDCD6, ENSG00000286132, VIM, SEPTIN3, ROBO2, PPHLN1, NPC1, UTRN, DCAF4, USP9Y, PPP4R3A, ENSG00000289697, MORF4L1, KCNH7, CHRM3,
CALM3, EPHA7, MAD2L1BP, NEO1, MAGI2, SLC38A2, ENSG00000249209, PPP3CB, CELF4, ATM, IL6ST, TCF3, TRIM2, TDRD3, PPIP5K2, GUCY1A2, VTI1B, EPHA5, ENSG00000289694, XPO5, KHDC4, MYEF2, ZDHHC17, PCDHGC4, PGBD2,
KDM5B, TOR1AIP1, LRP1B, PAIP2, TFPI, ENSG00000286001, PCDHGA9, OS9, FAT1, OSGIN2, DPP10, ZNF791, PHACTR3, SACM1L, PAN3, STT3B, PDS5B, CTNND1, PCDHGA6, ZDHHC18, RHOBTB1, NCAM1, PCDHGA12, TMEM135, PCDH19,
CDC123, NBR1, ABTB1, CLIC1, PPP3R1, SHPRH, BCL6, RIMS1, FMR1, PAPOLA, LMBRD2, ATP9A, AP2A1, TANC2, PLEKHA5, ATRN, PCDHGC5, ENSG00000288637, LARP4, DOCK4, NCOA3, RIMS3, ZFR, SNX25, ENSG00000285505,
ZNF700, SUCLA2, PCDHGC3, DPYSL2, MOB4, DUSP16, TM9SF2, PEDS1, EMC1, EFCAB14, RBM4, CFH, ENSG00000255639, PCDHGA4, INO80D, TRMT61B, PCDHGA8, ATP11B, PKIA, TLCD4, PCDHGB4, ARIH2, LIFR, LOX, MAPK8,
TLE4, SLITRK5, TTC13, MAN1A2, NDUFA9, AHCYL2, PDZD2, PTAR1, CASTOR2, PTBP1, ENSG00000286098, PRKAG2, SDAD1, PYCR2, BICRAL, UGGT1, ZDHHC9, MEGF9, PCDHGA11, TMX2-CTNND1, FLNB, IL6R, C18orf32, PRDM2, SCN3A,
CUL4A, BBS2, PCDHGA5, ZNF239, VPS13A, PCDHGB1, DYNC1H1, ZNRF1, GPALPP1, ATP5PO, HEATR5B, ZMYND11, PPP2R5D, ENSG00000288725, KAT6A, CHD9, UTP25, ATIC, LRRC2, ZMIZ1, PCDHGA3, GPR17, SYT1, EMB, CIRSR,
PCDHGA7, KCNQ3, HDIP1, SLC12A2, MAP1A, PCDHGB5, BACH2, RFX3, ZNF844, ACTR8, MT-ATP6, PPP1R14B, COLEC12, RCOR1, PCDHGB6, YTHDC1, ADGRL3, LRP1, LRRN3, PHAF1, PUM2, NAV3, MPC1, GPHRB, TENT4A,
IPO5, RC3H1, JAG1, PCDHGA2, FUBP1, TBR1, RALGAPA2, ALCAM, SLC12A6, ANKHD1, RYR2, MBLAC2, ENSG00000260371, GPR75, CDC42, HSPE1-MOB4, PRICKLE1, PCDHGA1, CNTN3, EMC4, RPL17-C18orf32, ATF7IP, ZFC3H1, TCF4, MLLT10,
DST, PCDHGB3, ARID4B, FAT3, TMEM87B, ANKHD1-EIF4EBP3, FXYD6, TENM2, PCDHGA10, NACC2, RBM14-RBM4, PROX1, ENSG00000272921, ADCY3, FUBP3

Targets supported by HITS-CLIP, PAR-CLIP (7):
ASH1L, CEP97, CLTC, HNRNPH2, MARCHF6, NCOA2, ZBTB34

Targets supported by HITS-CLIP, PAR-CLIP, qCLASH (1):
- DR1 (down-regulator of transcription 1)

Targets supported by HITS-CLIP, qCLASH (3):
PPP4R2 RPL11 SS18

Targets supported by PAR-CLIP (93):
AKT2, APLP2, ARMCX5-GPRASP2, ATOSA, ATP13A3, BCL11A, BIRC6, C19orf12, CCND2, CELF1, CEPT1, COPS2, CRKL, CTNNB1, CXXC4, DCBLD2, DDX50, DIMT1, DKK3, DPY30, EFR3A, EPB41, FAM184A, FBXW7, FERMT2,
FNIP1, FOXA1, GLO1, GNA13, GOLGA3, GPBP1L1, GTF2A1, GXYLT1, HMGA2, ITGA6, ITPR1, ITPRID2, JDP2, KBTBD8, KLHL28, KLRD1, LATS1, LTAP1, MAN2A1, MARCHF9, MED13L, MIDN, MIER3, MPLKIP, MYLIP,
NOAZFP, NRARP, NSD1, PPP1R37, PSMD12, RAD18, RBFOX2, RBM15, RGS3, RIC1, RNF141, RPL22L1, RPL37, SERTAD3, SESN3, SLC9A7, SLX4, SMG8, SMURF2, SNRK, SON, SPCS3, SPINT2, SPOCK2, STK35,
TENT4B, TFG, TGS1, TMEM33, TOMM70, TUT1, UBXN4, USP28, VEZF1, VLDLR, YME1L1, YOD1, ZDHHC5, ZFAND1, ZNF180, ZNF217, ZNF84, ZNF850

Targets supported by PAR-CLIP, qCLASH (2):
H3-5, RRM2B

Targets supported by qCLASH (10):
AJUBA AP3S1 DCDC2 EIF1 PALM2AKAP2 SIK1 SNRPE SSR3 TMEM170A UBR4
